Cell type: Innate lymphoid cell, Pancreas, Colorectal Cancer
Species: Mus musculus
Database: CellMarker 2.0
Cell Ontology: CL:0001065
Papers: NK cell and ILC heterogeneity in colorectal cancer. New perspectives from high dimensional data. Molecular aspects of medicine 2021 (PMID 33941383)
Tissue: Pancreas
Condition: Colorectal Cancer

Marker genes (11):
- Il7r (interleukin 7 receptor): reported as CD127; review (PMID 33941383)
- Itgae (integrin alpha E, epithelial-associated): reported as CD103; review (PMID 33941383)
- IL-25R: review (PMID 33941383)
- Ncam1 (neural cell adhesion molecule 1): reported as CD56; review (PMID 33941383)
- IL-33R: review (PMID 33941383)
- Cd200r1 (CD200 receptor 1): review (PMID 33941383)
- Klrg1 (killer cell lectin-like receptor subfamily G, member 1): review (PMID 33941383)
- Kit (Kit proto-oncogene receptor tyrosine kinase): reported as CD117; review (PMID 33941383)
- Ptgdr2 (prostaglandin D2 receptor 2): review (PMID 33941383)
- Itga1 (integrin alpha 1): review (PMID 33941383)
- Klrb1c (killer cell lectin-like receptor subfamily B member 1C): reported as CD161; review (PMID 33941383)
